# mitotic spindle pole

Organism: Drosophila melanogaster
Source: Gene Ontology annotations
Aspect: cellular component
Evidence codes: IDA direct assay

Either of the ends of a mitotic spindle, a spindle that forms as part of mitosis, where spindle microtubules are organized; usually contains a microtubule organizing center and accessory molecules, spindle microtubules and astral microtubules.

Genes annotated directly (3):
- Cam (Calmodulin): located in, IDA PMID:26620907
- Klp10A (Kinesin-like protein at 10A): located in, IDA PMID:15958489; IDA PMID:22865737
- Klp61F (Kinesin-like protein at 61F): located in, IDA PMID:8589456

Identifier: GO:0097431
Parent terms: is a spindle pole; part of mitotic spindle
